Organism: Homo sapiens
Source: miEAA, miRTarBase mature

microRNAs (13):
- hsa-miR-17-3p
- hsa-miR-16-1-3p
- hsa-miR-603
- hsa-miR-3158-5p
- hsa-miR-509-5p
- hsa-miR-8485
- hsa-miR-1184
- hsa-miR-1205
- hsa-miR-335-5p
- hsa-miR-4418
- hsa-miR-2278
- hsa-miR-4686
- hsa-miR-509-3-5p

microRNA set: LY6G6E
